Drugs and their targets in the Therapeutic Target Database (DSigDB)
Organism: Homo sapiens
Each line gives the genes, then the name.

inhibitor of CTSF -> benzoyl-tyrosine-alanine-methyl ketone
inhibitor of CTSG -> BIS-NAPTHYL BETA-KETOPHOSPHONIC ACID
inhibitor of CTSG -> Aloxistatin
inhibitor of CTSG, CMA1 -> JNJ-10311795
inhibitor of CTSK -> CHEMBL363610
inhibitor of CTSK -> CHEMBL523352
inhibitor of CTSK -> tert-butyl N-[cyano(methyl)amino]carbamate
inhibitor of CTSK; drug s of CTSK -> Odanacatib
inhibitor of CTSK -> CHEMBL92567
inhibitor of CTSK -> 3-AMINO-5-PHENYLPENTANE
inhibitor of CTSK -> 2-Cyano-pyrimidine, 5
inhibitor of CTSK -> 2-Cyano-pyridine, 8
inhibitor of CTSK -> CHEMBL1077366
inhibitor of CTSK -> N-(cyanomethyl)cyclohexene-1-carboxamide
inhibitor of CTSK; drug s of CTSK -> Relacatib
inhibitor of CTSK; drug s of CTSK -> Balicatib
inhibitor of CTSK -> CHEMBL1085896
inhibitor of CTSK -> CHEMBL135413
inhibitor of CTSK -> Pyrrolidine-1-carbonitrile
inhibitor of CTSK -> CHEMBL96823
inhibitor of CTSK -> 4-Cyano-pyrimidine, 9
inhibitor of CTSK -> N-(1-((cyanomethyl)carbamoyl)cyclohexyl)benzamide
inhibitor of CTSK, CTSB -> AGN-PC-075LZO
inhibitor of CTSK, CTSB -> AGN-PC-075LWY
inhibitor of CTSK, CTSB -> CHEMBL337175
inhibitor of CTSK, CTSB -> AGN-PC-075M4B
inhibitor of CTSK, CTSB -> CHEMBL263061
inhibitor of CTSK, CTSB -> AGN-PC-075LZP
inhibitor of CTSK, CTSB -> AGN-PC-075LWX
inhibitor of CTSK, CTSB -> AGN-PC-075LWI
inhibitor of CTSK, CTSB -> AGN-PC-075M4A
inhibitor of CTSK, CTSB -> AGN-PC-075LYO
inhibitor of CTSK, CTSB -> AGN-PC-00FRQS
inhibitor of CTSK, CTSB -> AGN-PC-075LYP
inhibitor of CTSK, CTSB, CTSL -> CHEMBL117658
inhibitor of CTSK, CTSL -> CHEMBL96875
inhibitor of CTSL -> Compound 3{8,12}
inhibitor of CTSL -> CHEMBL1269715
inhibitor of CTSL -> [1,1'-Biphenyl]-4-acetaldehyde
inhibitor of CTSL -> CHEMBL429858
